Transcription factor: ZNF395 (zinc finger protein 395)
Species: Homo sapiens
Database: ChEA3 tissue library, all tissues
Content: genes co-expressed with the factor in samples of this tissue

Co-expressed genes (300):
VEGFA, NDRG1, EGLN3, COXFA4L2, HILPDA, JUND, NOP53, CIC, NUMA1, INS-IGF2, H6PD, COL1A2, HK2, DEPP1, CHD3, KDM4B, PER1, SF1, CA9, CDON, KDM2A, MLXIP, HSF4, LENG8, KHNYN,
OBSL1, SEPTIN9, APP, TBC1D9B, ANGPTL4, ZMIZ1, TNRC18, SNX33, PKD1P1, FAM53B, RALGDS, PACS1, MKNK2, FBRS, ADM, MLLT6, RUSF1, PRRC2B, VPS51, KDM3A, TPT1, NFE2L1, PHKA2, PXDNL, GOLGA8A,
IGFBP2, ZBTB4, PLEKHA2, NUCB1, PFKL, MCHR1, RP11-958N24.1, CTDSP1, GDF10, ASXL1, ATXN2L, LTBP3, ZSWIM8, PAX5, TUBGCP6, BLK, SMARCA2, NR3C2, TLE5, SNRNP70, SLC35E2B, HNRNPUL1, AKT1, SDK1, CTDSP2,
ECE1, TRIM8, PHF2, HNRNPUL2, CIRBP, IRF2BP2, EML3, SYVN1, DDIT4, DSP, GRAMD4, VAV2, BTBD2, UBTF, KLF13, DNM2, EEIG1, TIMP2, FBXO17, ZMIZ2, CUX1, MINK1, SGSM2, MXRA7, SPAG4,
MYO18A, PCED1A, TMEM259, CA12, EPS8L2, AHSA2P, KAT6A, FHIP2B, ESYT2, VGLL4, MAN1B1, MNMIP1, KMT2B, BMF, MAN2C1, RREB1, RERE, MXD4, STIM1, PLIN2, SRRM2, INTS3, WDTC1, NCOR2, D2HGDH,
H1-0, H1-10, CLASRP, PRR12, FAM168B, PTN, BAZ2A, MEF2D, TMEM37, CUL7, NOL3, LAMB2, STAT3, PLEKHG5, SH2B1, ADD1, FOXK1, ZNF592, STAT6, KLHL36, AKAP17A, SKI, KDM5C, MSI2, MPRIP,
TRIM44, AEBP1, TGOLN2, SBF1, SLC35E1, PKN1, EP400, NPEPL1, MT1E, SMARCC2, FOSL2, USF2, GNAS, RAPGEF1, UBE2H, OACYLP, CD99, GNA12, CTBP1, CRTC2, PKD1P6, VIM, PFKP, MEDAG, VEGFB,
BHLHE40, FAM193B, AHDC1, APH1A, PDGFRB, SYMPK, ETV6, SEMA4B, IFFO2, ANAPC2, AC138969.4, COL27A1, LGI4, TTYH3, ATN1, MAPKAPK2, PHF21A, INPPL1, SLC17A3, PBX2, NFATC4, CSRNP1, ADGRA2, PRKCSH, DENND11,
SUN1, TSHZ1, DENND2A, FAM168A, AFDN, PAN2, HDAC7, PPP1R9B, MED13L, MYO15B, MAPK8IP3, ENGASE, ERGIC1, FGF11, HTT, CD81, SUN2, GNB1, QSOX2, PLXNB2, MRC2, BCL2, DGKD, TNXB, CUL9,
CDKN1B, CRAMP1, ERRFI1, ACIN1, UPF1, PITPNM2, ABL1, PPL, HNRNPL, CEP250, ZIC1, TSPAN9, HGSNAT, NR1D1, CELSR1, SH3GLB2, SLC6A13, ULK1, KBTBD11, CNOT12, PGPEP1, TBC1D2B, UNC5CL, TPCN1, CSNK1G2,
ATP2B4, IL4R, DCAF8, STX16, CTDNEP1, ZNF316, RAB5B, LRP1, SLC7A2, ATP2A3, MYO9B, SIN3B, BRD1, ITPKB, GNA11, MTA1, ERF, SH3PXD2A, ZNF865, TMEM248, MAVS, ATXN1L, SETD1A, KDM3B, SMPDL3A,
RAI1, ELL2, NPIPA1, CREBBP, RIPK4, C1R, GPR107, PEG10, KRABD3, POM121, CPSF7, AGPAT3, KAT2A, GRK2, PGGHG, SLC38A10, PGRMC2, UBALD2, HNF1B, TMED8, GAK, CRYBA2, OGT, CARD11, NEURL1B
